Organism: Homo sapiens
Source: Harmonizome dataset CTD Gene-Disease Associations
Set type: disease
Association: gene-disease associations by manual literature curation
Measurement: association by literature curation

Genes (1119):
CYP3A4, TNF, SLC22A2, CASP3, FOS, ABCB1, IL6, PRL, CAT, BAX, BCL2, MAPK1, CYP2D6, MAPK3, BDNF, CXCL8, CYP2C9, JUN, KCNH2, IL1B, RELA, TP53, IFNG, CYP2C19, CYP3A5,
HMOX1, CYP1A2, EGR1, VEGFA, GSTP1, SOD2, DRD2, IL10, NUPR1, CASP7, NOS2, NR3C1, GSK3B, AKT1, NFKB1, CASP8, CASP9, PTGS2, DDIT3, CCL2, FAS, CDKN1A, SLC22A7, TAC1, ABCC4,
INHBE, CCND1, DUSP1, ABCC2, NFKBIA, BCL2L1, MAPK8, NR1I2, IL1A, TAGLN, DEPP1, IL2, CYP2E1, AVP, MYC, PARP1, BAK1, ARC, CREB1, ABCC3, ICAM1, REN, IL4, HTR2C, ALDH1A1,
SOD1, ABCB11, MPO, NPY, CES2, ABCC1, DRD1, CYP1A1, POMC, GAD1, TGFB1, FGF2, LSS, PENK, CTNNB1, HTR1A, SLC22A1, SLC2A3, FABP1, ABCG2, ASNS, SLC22A3, TNFSF10, INS, NOS3,
NFE2L2, WIPI1, CYP2B6, ASAH1, GABRA1, CDK2, PRKCB, MAPK14, GABRG2, UGT1A1, TH, HSPA1A, GADD45A, CDKN1B, STAT3, CRH, FOSB, CYP2C8, ACHE, PPP1R15A, CCNB1, VCAM1, MMP9, FNDC4, ATF3,
HTR2A, EGFR, GPX1, CCL5, JUNB, EDN1, CTSL, CCL3, GFAP, CXCL1, NR0B2, MCL1, TIMP1, SREBF1, PPP3CA, NES, AGT, CNR1, SLC22A5, CCND2, LDLR, SLC6A4, CALCA, GSTT1, TNFRSF11B,
NGF, CD44, GNAI2, GRIK5, TIMP2, ALB, GRIN2A, BID, PLAT, IGF1, FOSL2, CFLAR, SIGMAR1, NPPA, CLU, GSTM1, FASLG, CDK5, INSIG1, GAP43, BIRC5, GCLC, XIAP, GDPD3, F3,
PER1, BNIP3, BTG2, SELL, FSHB, POR, CXCL10, RGS4, SLC2A1, NQO1, PPARG, SERPINA3, ABCC6, CYP1B1, RB1, SCD, SULT1A1, G6PD, DPYD, BAD, CCNA2, LEP, TNFRSF10B, VGF, RRM2,
FMO1, APP, PPP1R1B, CASP12, CEBPB, NR1D1, MMP2, EDNRB, HOMER1, SLC22A6, OPRM1, FDFT1, DHFR, CAMK2A, EGR2, BAG3, HPN, GRIK2, SPARC, GSR, CDK4, TRH, FASN, COL1A1, UNG,
CHEK1, LHB, ATP1A1, RGS2, MKI67, HSPA8, CAMK4, APAF1, EPO, CREM, CD36, MMP3, H2AX, NR1I3, ITPR1, PCNA, NRP1, MSMO1, AP1S1, BCL2L11, MAP2K2, HIF1A, CASP1, MAP2, GRIA1,
PRKCZ, HERPUD1, FN1, CSF2, KRT8, GRIA2, F2, CCND3, NOS1, SLC16A1, CASP4, HMGCS2, GNAS, SLC22A8, CDC25A, HSPA1B, ATP5F1D, MDM2, COMT, ABCA1, PER2, SGK1, GRIA3, CDH1, LOX,
TNFRSF1A, ST13, GABRB3, PDYN, TRIB3, PF4, IGFBP1, CCNE1, HMGCS1, MGMT, ATF4, UGT1A6, THNSL2, CAV1, GRIN1, CASP6, PRKCE, CA2, IL18, TOP2A, ARL6IP5, SYP, TGIF1, S100A4, HMGCR,
TLR4, CTSD, BBC3, NTRK2, PDE4B, ADORA2A, NREP, LBP, PRKACB, ARHGAP5, TYMP, PRC1, PHYH, HRH1, GRM1, ARL4C, UGT2B17, SDC4, GAST, TYMS, MAP1LC3B, ADIPOQ, ODC1, NR4A1, MBP,
GRIN2B, PECAM1, HSPA5, GNB2, SLC16A6, PRLR, ADRB2, FYN, FLT1, NINJ1, ME1, CDK1, PGD, EIF4EBP1, LPL, GDNF, CRYAB, MMP13, GEM, XBP1, GABRA4, CYCS, CYP19A1, GAMT, MAP2K1,
CPSF6, MARCKS, S100B, PMP22, GRINA, CTSB, PPARD, CXCL2, CX3CL1, CDKN2C, MSH2, RELN, MMP1, DCAF8, PDGFRB, JAK1, ID2, SERPINE1, GAPDH, SCARB1, GDF15, GCLM, TPI1, TNFSF11, TFAP2A,
TGFBR3, DDC, UCP2, MAOB, STMN1, GJA1, CYP2A6, REL, IL12B, OPRK1, EPHX2, EGR3, AIFM1, ARNT, OTC, CDA, NEFH, CKB, PRKCD, TGFA, LIF, AKR7A3, KLF4, SLC17A7, SLIT2,
HIGD1A, DUSP6, G0S2, TSC22D3, IL6R, DRD3, ALDOA, TRIM2, SRGN, PPARGC1A, RAMP2, UGT1A8, IRS1, SLC17A6, SLC10A1, DCXR, SLC75A1, AFMID, PPARA, GOT2, VAV2, IGFBP3, NFKB2, IFIT1, HSPD1,
CDKN1C, IL1RN, GPX3, BRCA1, ANXA4, GABRB2, OXT, ASS1, MAOA, TK1, RTKN, GAD2, TUBA4A, NGFR, BNIP3L, PLCB1, NR4A2, SRC, HPS1, MAP1B, CPN1, ACOT4, TAT, AKT2, PCK1,
CAMK2D, TOB1, PTGS1, SLC18A2, PLCG1, ABCC5, HAL, SPP1, KCNJ6, SERPINB1, TEX261, SLC20A1, ADORA1, SLC3A2, E2F1, IGFBP5, PTK2B, GABRD, PLP1, CCN2, LCN2, S100A9, G6PC1, MCAM, SAT1,
SCN1B, SLC47A1, TXNRD1, PKLR, GPT, CPT1A, EPHX1, ECH1, PSAP, CSNK2A1, GRIN2C, CEBPD, HSD11B1, HTRA1, DDIT4, SSR3, HSD17B4, SLC7A5, ATP2A2, NAP1L1, DBH, VIM, PLA2G4A, TNFAIP3, SUMF1,
MAPRE3, AKR1C3, SERPINI1, PKP2, CD274, GLUL, BUB1B, NUCLEOLIN, SLC1A4, S100A8, TFRC, TXN2, ERP29, DAPK3, SLC22A9, UBE2B, GLS2, NPR1, HSP90AA1, TRHR, VLDLR, DHCR24, ADCY8, PLCL1, STRIP2,
AKR1C1, GPX2, ACACB, ECHS1, RNASE4, PTK2, THBS1, TSPO, AHR, CYBA, ADRB1, UGT1A3, GCK, CYBB, KNG1, PCBP4, IGFBP2, CAMKK2, YWHAE, FADS2, EHHADH, ACACA, STAR, CYP3A7, SDS,
LPIN1, VCAN, SLC6A3, PRKCG, SELENOP, FOXO1, IL2RA, VCL, NDRG2, TTLL11, CEBPA, MT1A, CDC6, ANGPTL4, KIFC3, PXMP4, CLPX, TRIM25, TMEM98, MKNK2, ACAA1, CDK7, TXNIP, SRXN1, MT2A,
HSPB1, SLC27A2, ANXA1, CCNB2, CITED2, CALM2, CDCA7, SLC5A3, BMP2K, UBE2C, DNAJC5, PRKAG2, RAD17, AFP, NPVF, TMEM184B, PLEKHG1, HPGD, FDPS, SHMT2, BCAR3, CCNL1, KPNA2, ISG15, ACADM,
EIF2S1, EIF2AK3, CHEK2, UQCR11, TIFA, SNTG2, CTSK, HTR1B, TGFB2, ACP5, LAMB1, RRAS2, GSTM2, ACTA2, FCGR2B, VDR, KCNN2, GPAT3, DNAJB1, TSC22D1, GRIN3B, INHBA, RGS8, U2SURP, TSPAN4,
PRELID3B, RRM1, CHAC1, MAPK9, F2R, MMP14, NRG1, LOXL1, TP53INP1, TUBB3, EFNA1, LAMC1, ALAS1, CCNE2, TYK2, LZTFL1, GAL, LIPC, FKBP5, BAMBI, NOCT, PVALB, PDLIM7, IRF9, CES1,
ESR1, SLC19A1, NTS, DCAF6, AKR1B1, ABCB4, BMP4, TPD52L1, CSRP3, BCL6B, MAP3K1, DTX4, SLC1A1, IL12A, ERBB2, RXRG, ADAMTS1, SQLE, IL1R1, PDK4, TENT5C, GRB7, TUBA1A, CCK, MAPT,
GSTM3, EFNA2, PTEN, ANKRD1, ATP1A2, B3GALNT2, GPR137C, RPS19, KLF6, TJP1, TMPO, ATF6, DNMT3B, ALDOC, BTG3, MTUS1, ACKR3, TRAF2, P4HA1, PSMD11, APOE, KCNB1, JUND, STAT1, TF,
ATG4B, RNF152, PKNOX2, PLCXD1, NME7, LRBA, IRS2, LDHB, IGF1R, GABBR1, GUCY1B1, CASP2, SRM, TGFBR1, KCNJ3, IGF2R, CALB1, MYO1E, PPP1R2, TJP3, SLC20A2, ACTG2, POLA1, NRN1, PHGDH,
GSTO1, CAMKK1, FXR2, EARS2, MAFF, HSPH1, UGT1A7, CDC42, ERN1, GABRB1, DFFA, HTR7, HTR3A, OGG1, STXBP1, GTPBP2, SARS1, PCP4L1, UCHL1, PSAT1, COL1A2, SLC52A2, ADH4, ALDH3A1, PKM,
ALDH2, TRAF5, ISLR, ACADL, TNFSF9, SLC39A8, BACE1, IL15RA, GNAI1, S100P, INSIG2, CP, DNAJA1, BMAL1, DUSP10, SLC6A6, MVP, COX6C, ATP6V1B2, PDE4A, NTSR1, MAG, APEX1, SLC22A4, NOL3,
CD47, FMO3, GABRA3, RAC1, KCTD12, CALB2, TANK, SLC12A3, PHIP, CDKN3, RFC3, NR2F2, TNC, SERPINE2, CCNG2, PROSER3, HSF1, THRSP, GHR, CDC25B, HNRNPA2B1, PNPLA2, CCNG1, GNA12, TIMM10B,
CD151, OAF, KCND2, PLXNB1, WTAP, BIRC2, CYP24A1, GH1, PPM1B, PPP2R2A, IKBKG, PHLDA3, MAP3K8, ATF5, TSHB, HNF4A, CCN1, HLA-G, HMGB2, BHLHE40, GSN, SLC1A2, SLC2A6, ARHGAP45, OSBPL8,
ADIPOR2, SLCO2B1, DMAC2L, DPYSL3, LMO7, MDH1, ARHGEF7, EFNB1, ITGAM, MTOR, ABCC12, APOA4, PLIN2, UGT1A9, SLC13A2, NFE2L1, IL17RB, IQGAP2, EIF4B, GBP1, CYP17A1, NAT1, RAB8A, SDC2, EPG5,
TRPM6, PBX3, TTL, AIF1L, PHKA2, COL3A1, PRKCA, DNAJB9, RAPGEF4, PPBP, ARF1, DUSP4, RGS16, RORA, SLC6A2, SLC9A1, MXRA7, ULK2, LMNA, CA12, DCUN1D4, ELMO1, PRPF38B, BIN1, ASL,
CRTC3, ITGA5, AURKA, IRF7, CRP, ALPL, ACSS2, ABHD4, HSPE1, NET1, MEF2A, SLC46A1, E2F3, HSP90AB1, A2M, CYP4A11, PLCD4, CBLL1, PGK1, INSR, AREG, ATRX, ACOT1, CDKN2A, MAP4K4,
YWHAH, DBF4, ERBB4, CYB5A, EIF5, LTA, RSPRY1, AP2B1, EFNA5, SLC25A1, SBSPON, ABCB9, BUB3, MAGED1, GYPC, HEXIM1, ENO1, SESN1, CD74, SLC12A2, PDIA3, PLAUR, INHA, PIK3R3, IFNA1,
DDB2, TKT, HMMR, DBN1, ENPEP, GINS1, CTH, OAT, EPRS1, ACIN1, PJA2, GPAM, CCR5, ALAD, TPM1, GLDC, CHI3L1, MRAS, SP1, LSP1, SULT2A1, STIP1, RELB, KIF2C, PDIA4,
WEE1, CHID1, TRMT44, GEMIN8, ACTB, DPYSL2, ASPA, PDPK1, TK2, PFKFB3, NME1, PLLP, MYADM, CMTM6, FAABTP, ATM, PRDX2, XDH, GADD45G, ENTPD5, SLCO2A1, CHRM4, FOXQ1, F8, PMAIP1,
PDGFA, NTF3, SPHK1, UCP1, DNASE1, GABRA6, SLC38A3, SLC27A3, RHPN2, SEPTIN4, SYT12, SPDL1, PRKACA, GABRA2, GFRA1, ENPP1, EIF4A1, TXNRD2, UGDH, MT1X, SLC35B4, PDIA6, ZBTB18, RRM2B, TXNL1,
SLC4A4, CYP8B1, ZFP36L2, CBS, SLC32A1, MED13L, MARS1, MR1, SURF4, SLC16A2, CUL4A, SQSTM1, FOSL1, HSPA2, PLG, HRH2, YWHAB, ADCYAP1, GNAQ, SMC2, AR, DKK1, CYP7A1, TNRC6A, AP1S2,
REV1, PDE10A, RASGRF1, CIDEB, CALR, IRF2, PANK1, DRD4, LAMTOR3, BACH1, SOCS2, GATA3, CALM1, PLD1, CD40, EEF2KMT, NQO2, CA3, FDXR, LGALS3BP, PLK4, IDH3A, USP2, UBTF, GMDS,
EEF1A1, GRN, ORM2, CCKBR, MT1G, NR2F1, SNAP25, VDAC1, ITGB1, NCAN, MTHFSD, SS18L2, ADCK5, RHNO1, FASTKD5, RGS9, ETHE1, ADCY9, ABCB6, KIF3A, MYBBP1A, VAMP1, DRAM1, WFS1, ZMYND8,
PSMB3, PDK1, SCNN1A, MAP2K6, FBLN1, TMEM97, CPS1, CYP51A1, ITGB5, WARS1, KYNU, ADM, OPA1, GRK6, CSF2RA, GNAT1, ATP5F1B, FST, ATP1B1, MCM5, PSMB1, GRM5, UBE2I, STC1, FABP2,
APCS, ACO2, GLB1L, GORASP2, ADCK2, MYH7, ANXA5, TUBA1C, AARS1, ITPKA, PLPP2, PCYOX1, TIMM17A, DPP3, RAF1, MALAT1, BDKRB1, PLTP, ABCD3

Gene list: Confusion
Lack of clarity and coherence of thought, perception, understanding, or action. (Human Phenotype Ontology, HP_0001289)
Link: http://ctdbase.org/detail.go?type=disease&acc=MESH:D003221
